# increased blood urea nitrogen level

Organism: Mus musculus (genes given as human orthologs)
Source: Harmonizome dataset MPO Gene-Phenotype Associations
Set type: phenotype
Association: gene-phenotype associations from phenotyping studies of knockout mice
Measurement: association by various assays depending on phenotype

high circulating concentration of nitrogen, in the form of urea; commonly used to measure renal function (Mammalian Phenotype Ontology, MP_0005565)

Genes (108):
ACE, AGTR1, ANK1, APRT, AQP11, AQP2, AR, ARHGDIA, ARID5B, ATP6V0A4, BBS4, BCL2, BCL2L11, BCR, BDKRB2, BICC1, BMAL1, C1GALT1, CAV1, CCR1, CD1D, CD2AP, CLDN7, COL4A3, COL4A4,
COL4A5, COX19, CR1L, CTH, CYS1, DIXDC1, DLG5, DNASE1L2, DUSP1, EDN2, EGFR, ELMOD1, EYA1, FAS, FGF23, GCNT2, GLIS2, GNE, HADHA, HMOX1, HNRNPD, HP1BP3, HSPA4L, HTR3A, HTR4,
INVS, KISS1R, LAMA5, LAT, LEP, LIN7C, MACROD2, MAPKBP1, MECOM, MPV17, MYO1E, MYO7A, NEK1, NOS3, NPHP3, NPHS2, PCK1, PCMT1, PIK3C2A, PILRA, PKD1, PKD2, POU3F3, PPP3CA, PTGIS,
PTGS2, REN, RETREG3, RRM2B, SCARF1, SDC4, SERPINE1, SGPL1, SLC12A1, SLC14A1, SLC25A4, SLC26A3, SLC47A1, SLC4A1, SOD2, SPP1, SPTB, TFAP2B, TIPARP, TNS2, TXNIP, UMOD, UOX, UPK2, UPK3A,
VANGL2, VEGFA, WWOX, WWTR1, XDH, XYLT2, ZBTB20, ZDHHC13

Link: http://www.informatics.jax.org/searches/Phat.cgi?id=MP:0005565
